# regulation of protein stability

Organism: Caenorhabditis elegans
Source: Gene Ontology annotations
Aspect: biological process
Evidence codes: IBA biological aspect of ancestor; IEA electronic annotation; IGI genetic interaction; IMP mutant phenotype

Any process that affects the structure and integrity of a protein, altering the likelihood of its degradation or aggregation.

Genes annotated directly (18):
- bet-1 (Bromodomain-containing protein bet-1): involved in, IGI with ced-4, smo-1, ced-3, smo-1 (happens during WBls:0000060; has input myo-3) PMID:24285704; IGI with smo-1 (has input myo-3; occurs in muscle cell; part of muscle cell cellular homeostasis; has input unc-15) PMID:24285704; IMP (has input myo-3; occurs in muscle cell; part of muscle cell cellular homeostasis) PMID:24285704
- ced-3 (Cell death protein 3 subunit p17): involved in, IGI with smo-1, bet-1 (happens during WBls:0000060; has input myo-3) PMID:24285704
- ced-4 (Cell death protein 4): involved in, IGI with smo-1, bet-1 (happens during WBls:0000060; has input myo-3) PMID:24285704
- ctsa-3.1 (Serine carboxypeptidase ctsa-3.1): involved in, IEA
- ctsa-4.1 (Serine carboxypeptidase ctsa-4.1): involved in, IEA
- ctsa-4.2 (Carboxypeptidase): involved in, IEA
- cul-1 (Cullin-1): involved in, IMP (has input zyg-1) PMID:22623721
- egl-15 (Myoblast growth factor receptor egl-15;receptor protein-tyrosine kinase): involved in, IGI with smo-1, bet-1 (happens during WBls:0000060; has input myo-3) PMID:24285704
- lin-23 (F-box domain-containing protein;F-box/WD repeat-containing protein lin-23): involved in, IMP (has input zyg-1; causally upstream of negative regulation of centrosome duplication) PMID:22623721
- rpm-1 (E3 ubiquitin-protein ligase rpm-1): involved in, IMP PMID:15707898
- rpt-4 (putative 26S proteasome regulatory subunit 10B): involved in, IMP (has input zyg-1) PMID:22623721
- sel-10 (F-box/WD repeat-containing protein sel-10): involved in, IMP (has input zyg-1; causally upstream of negative regulation of centrosome duplication) PMID:22623721
- skr-1 (Skp1-related protein): involved in, IMP (has input zyg-1; causally upstream of negative regulation of centrosome duplication) PMID:22623721
- skr-2 (Skp1-related protein): involved in, IMP (has input zyg-1; causally upstream of negative regulation of centrosome duplication) PMID:22623721
- smo-1 (Small ubiquitin-related modifier): involved in, IGI with ced-4, bet-1 (happens during WBls:0000060; has input myo-3) PMID:24285704; IGI with ced-3, bet-1 (happens during WBls:0000060; has input myo-3) PMID:24285704; IGI with egl-15, bet-1 (happens during WBls:0000060; has input myo-3) PMID:24285704; IGI with sur-7, bet-1 (happens during WBls:0000060; has input myo-3) PMID:24285704; 2 more
- sur-7 (SUppressor of activated let-60 Ras): involved in, IGI with smo-1, bet-1 (happens during WBls:0000060; has input myo-3) PMID:24285704
- wip-1 (WH2 domain-containing protein): involved in, IMP (has input wsp-1; has input wsp-1) PMID:16378591
- wsp-1 (CRIB domain-containing protein): involved in, IMP (has input wip-1; has input wip-1) PMID:16378591

Genes annotated directly: involved in, IBA (17):
- F07A11.4 (Ubiquitin carboxyl-terminal hydrolase;ubiquitinyl hydrolase 1)
- T22F3.2 (USP domain-containing protein;Ubiquitin carboxyl-terminal hydrolase 36)
- cyk-3 (Ubiquitin carboxyl-terminal hydrolase cyk-3)
- usp-48 (Ubiquitin carboxyl-terminal hydrolase usp-48)
- math-33 (Ubiquitin carboxyl-terminal hydrolase 7)
- usp-50 (ubiquitinyl hydrolase 1)
- C34F6.9 (USP domain-containing protein)
- T05H10.1 (Ubiquitin carboxyl-terminal hydrolase 47)
- usp-33 (Ubiquitin carboxyl-terminal hydrolase)
- C04E6.5 (ubiquitinyl hydrolase 1)
- usp-3 (Ubiquitin carboxyl-terminal hydrolase)
- usp-5 (Ubiquitin carboxyl-terminal hydrolase)
- F35B3.3 (USP domain-containing protein)
- usp-4 (Ubiquitin carboxyl-terminal hydrolase)
- usp-46 (Ubiquitin carboxyl-terminal hydrolase 46)
- usp28 (USP domain-containing protein;putative ubiquitin carboxyl-terminal hydrolase K02C4.3)
- T24B8.7 (UBA domain-containing protein)

Further genes annotated to more specific terms (17):
- bag-1 (BAG family molecular chaperone regulator 1)
- cdc-37 (Hsp90 chaperone protein kinase-targeting subunit;putative Hsp90 co-chaperone cdc37)
- csn-1 (COP9 signalosome complex subunit 1)
- exc-14 (RING-type domain-containing protein)
- F13G3.10 (Nascent polypeptide-associated complex subunit alpha-like UBA domain-containing protein)
- hsp-90 (Heat shock protein 90)
- ify-1 (Securin-like protein)
- K07E8.6 (Cdc37 Hsp90 binding domain-containing protein)
- lin-15A (Protein lin-15A)
- lin-56 (Protein lin-56)
- moag-4 (Modifier of protein aggregation 4)
- phb-1 (Mitochondrial prohibitin complex protein 1)
- phb-2 (Mitochondrial prohibitin complex protein 2)
- pqm-1 (Zinc finger transcription factor pqm-1)
- rab-6.2 (Ras-related protein rab-6.2)
- svh-1 (Serine protease svh-1)
- unc-23 (BAG domain-containing protein)

Identifier: GO:0031647
Parent terms: is a regulation of biological quality
Child terms with annotated genes: protein destabilization (2); protein stabilization (15)
